# utilization of carbon source: decreased (antimycin A | raffinose)

Organism: Saccharomyces cerevisiae S288C
Source: Saccharomyces Genome Database phenotype annotations

Genes whose perturbation gives this phenotype (31):
- GAL80 (transcription regulator GAL80): null, homozygous diploid, systematic mutation set, moderate growth defect PMID:16729036
- VMA1 (H(+)-transporting V1 sector ATPase subunit A): null, homozygous diploid, systematic mutation set, moderate growth defect PMID:16729036
- VMA8 (H(+)-transporting V1 sector ATPase subunit D): null, homozygous diploid, systematic mutation set, moderate growth defect PMID:16729036
- RVS161 (amphiphysin-like protein RVS161): null, homozygous diploid, systematic mutation set, moderate growth defect PMID:16729036
- SNF3 (glucose sensor): null, homozygous diploid, systematic mutation set, strong growth defect PMID:16729036
- FYV4 (mitochondrial 37S ribosomal protein mS41 FYV4): null, homozygous diploid, systematic mutation set, moderate growth defect PMID:16729036
- PHO86 (Pho86p): null, homozygous diploid, systematic mutation set, moderate growth defect PMID:16729036
- AKR1 (palmitoyltransferase AKR1): null, homozygous diploid, systematic mutation set, strong growth defect PMID:16729036
- GCS1 (GTPase-activating protein GCS1): null, homozygous diploid, systematic mutation set, moderate growth defect PMID:16729036
- ARG82 (inositol polyphosphate multikinase): null, homozygous diploid, systematic mutation set, moderate growth defect PMID:16729036
- VPS36 (ESCRT-II subunit protein VPS36): null, homozygous diploid, systematic mutation set, moderate growth defect PMID:16729036
- PHO85 (cyclin-dependent serine/threonine-protein kinase PHO85): null, homozygous diploid, systematic mutation set, strong growth defect PMID:16729036
- PTC1 (type 2C protein phosphatase PTC1): null, homozygous diploid, systematic mutation set, strong growth defect PMID:16729036
- VMA3 (H(+)-transporting V0 sector ATPase subunit c): null, homozygous diploid, systematic mutation set, moderate growth defect PMID:16729036
- VMA21 (Vma21p): null, homozygous diploid, systematic mutation set, moderate growth defect PMID:16729036
- VPH2 (Vph2p): null, homozygous diploid, systematic mutation set, moderate growth defect PMID:16729036
- PHO2 (Pho2p): null, homozygous diploid, systematic mutation set, moderate growth defect PMID:16729036
- VPS20 (ESCRT-III subunit protein VPS20): null, homozygous diploid, systematic mutation set, moderate growth defect PMID:16729036
- VMA11 (H(+)-transporting V0 sector ATPase subunit c'): null, homozygous diploid, systematic mutation set, strong growth defect PMID:16729036
- VMA22 (Vma22p): null, homozygous diploid, systematic mutation set, moderate growth defect PMID:16729036
- VMA6 (H(+)-transporting V0 sector ATPase subunit d): null, homozygous diploid, systematic mutation set, strong growth defect PMID:16729036
- YCL007C: null, homozygous diploid, systematic mutation set, moderate growth defect PMID:16729036
- AIM19 (Aim19p): null, homozygous diploid, systematic mutation set, strong growth defect PMID:16729036
- AFT1 (DNA-binding transcription factor AFT1): null, homozygous diploid, systematic mutation set, strong growth defect PMID:16729036
- SAC1 (phosphatidylinositol-3-phosphatase SAC1): null, homozygous diploid, systematic mutation set, moderate growth defect PMID:16729036
- VMS1 (Vms1p): null, homozygous diploid, systematic mutation set, moderate growth defect PMID:16729036
- GCR2 (Gcr2p): null, homozygous diploid, systematic mutation set, moderate growth defect PMID:16729036
- EOS1 (Eos1p): null, homozygous diploid, systematic mutation set, strong growth defect PMID:16729036
- YNR025C: null, homozygous diploid, systematic mutation set, moderate growth defect PMID:16729036
- RVS167 (amphiphysin): null, homozygous diploid, systematic mutation set, strong growth defect PMID:16729036
- SNF1 (AMP-activated serine/threonine-protein kinase catalytic subunit SNF1): null, homozygous diploid, systematic mutation set, moderate growth defect PMID:16729036

Parent terms: is a utilization of carbon source: decreased
